Organism: Gallus gallus
Source: miEAA, miRBase Chromosomes mature

microRNAs (1):
gga-miR-1623

microRNA set: AADN04017384.1
